Relations of Homo sapiens TOP3B in curated interaction databases, through Pathway Commons (part 1 of 2)

TOP3B interacts with A4GALT (BioGRID) [PMID 35748872]; AARSD1 (IntAct) [PMID 25036637]; AATK (BioGRID) [PMID 35748872]; ABCA2 (BioGRID) [PMID 35748872]; ABCA7 (BioGRID) [PMID 35748872]; ABCC10 (BioGRID) [PMID 35748872]; ABCC3 (BioGRID) [PMID 35748872]; ABCD1 (BioGRID) [PMID 35748872]; ABL1 (BioGRID) [PMID 35748872]; ABR (BioGRID) [PMID 34709727, 35748872]; ABTB2 (BioGRID) [PMID 35748872]; ACACA (BioGRID) [PMID 34329467, 35748872]; ACIN1 (BioGRID) [PMID 34709727]; ACOX3 (BioGRID) [PMID 35748872]; ACTG1 (BioGRID) [PMID 34329467]; ACTMAP (BioGRID) [PMID 35748872]; ACTN1 (BioGRID) [PMID 34709727, 35271311]; ACTN4 (BioGRID) [PMID 34709727]; ACTR1A (BioGRID) [PMID 35748872]; ACTR1B (BioGRID) [PMID 34709727]; ACTR2 (BioGRID) [PMID 34709727]; ACTR3 (BioGRID) [PMID 34709727]; ADAMTS7 (BioGRID) [PMID 35748872]; ADAMTSL4 (IntAct/BioGRID) [PMID 25416956, 31515488]; ADAMTSL5 (BioGRID) [PMID 35748872].
TOP3B interacts with ADAT1 (BioGRID) [PMID 35748872]; ADCY7 (BioGRID) [PMID 35748872]; ADCY9 (BioGRID) [PMID 35748872]; ADGRA2 (BioGRID) [PMID 35748872]; ADGRB2 (BioGRID) [PMID 35748872]; ADGRL1 (BioGRID) [PMID 35748872]; ADIRF (BioGRID) [PMID 35748872]; AGAP3 (BioGRID) [PMID 35748872]; AGO2 (BioGRID) [PMID 29395067]; AGPAT2 (BioGRID) [PMID 35748872]; AGRN (BioGRID) [PMID 35748872]; AGTRAP (BioGRID) [PMID 35748872]; AHDC1 (BioGRID) [PMID 35748872]; AHNAK (BioGRID) [PMID 35748872]; AHNAK2 (BioGRID) [PMID 35748872]; AHSG (BioGRID) [PMID 34709727]; AIMP1 (BioGRID) [PMID 34709727]; AKAP13 (BioGRID) [PMID 35748872]; AKAP8L (BioGRID) [PMID 34709727]; AKNA (BioGRID) [PMID 35748872]; AKT1 (BioGRID) [PMID 35748872]; AKT2 (BioGRID) [PMID 35748872]; ALKBH4 (BioGRID) [PMID 35748872]; ALKBH6 (BioGRID) [PMID 35748872]; ALOX5 (BioGRID) [PMID 35748872].
TOP3B interacts with AMBRA1 (BioGRID) [PMID 35748872]; ANAPC15 (BioGRID) [PMID 33961781]; ANKHD1 (BioGRID) [PMID 35748872]; ANKHD1-EIF4EBP3 (BioGRID) [PMID 35748872]; ANKLE1 (BioGRID) [PMID 35748872]; ANKRD11 (BioGRID) [PMID 35748872]; ANKRD13D (BioGRID) [PMID 35748872]; ANKRD16 (BioGRID) [PMID 35748872]; ANKRD17 (BioGRID) [PMID 29395067, 34709727]; ANKRD33B (BioGRID) [PMID 35748872]; ANKRD34A (BioGRID) [PMID 35748872]; ANKRD37 (BioGRID) [PMID 35748872]; ANKRD9 (BioGRID) [PMID 35748872]; ANKS6 (BioGRID) [PMID 35748872]; ANO8 (BioGRID) [PMID 35748872]; ANOS1 (BioGRID) [PMID 33961781]; ANXA11 (BioGRID) [PMID 35748872]; AOC2 (BioGRID) [PMID 35748872]; AP1G2 (BioGRID) [PMID 35748872]; AP2A1 (BioGRID) [PMID 35748872]; AP2S1 (BioGRID) [PMID 35748872]; AP3D1 (BioGRID) [PMID 35748872]; AP4S1 (BioGRID) [PMID 35748872]; APBA1 (BioGRID) [PMID 33961781]; APBB3 (BioGRID) [PMID 35748872].
TOP3B interacts with APEH (BioGRID) [PMID 35748872]; APOB (BioGRID) [PMID 34709727]; APP (BioGRID) [PMID 34709727]; APRT (BioGRID) [PMID 34709727]; ARAP1 (BioGRID) [PMID 35748872]; ARAP3 (BioGRID) [PMID 35748872]; ARC (BioGRID) [PMID 35748872]; ARFGEF2 (BioGRID) [PMID 35748872]; ARHGAP17 (BioGRID) [PMID 35748872]; ARHGAP21 (BioGRID) [PMID 35748872]; ARHGAP26 (BioGRID) [PMID 35748872]; ARHGAP33 (BioGRID) [PMID 35748872]; ARHGAP35 (BioGRID) [PMID 35748872]; ARHGAP44 (BioGRID) [PMID 35748872]; ARHGEF10L (BioGRID) [PMID 35748872]; ARHGEF11 (BioGRID) [PMID 35748872]; ARHGEF19 (BioGRID) [PMID 35748872]; ARHGEF2 (BioGRID) [PMID 35748872]; ARHGEF4 (BioGRID) [PMID 35748872]; ARHGEF40 (BioGRID) [PMID 35748872]; ARID1A (BioGRID) [PMID 35748872]; ARID3A (BioGRID) [PMID 35748872]; ARPC1A (BioGRID) [PMID 34709727]; ARPC2 (BioGRID) [PMID 34709727]; ARPC3 (BioGRID) [PMID 34709727].
TOP3B interacts with ARPC4 (BioGRID) [PMID 34709727]; ARRDC2 (BioGRID) [PMID 35748872]; ARSG (BioGRID) [PMID 35748872]; ARSJ (BioGRID) [PMID 35748872]; ARVCF (BioGRID) [PMID 35748872]; ASXL2 (BioGRID) [PMID 35748872]; ATAD3A (BioGRID) [PMID 34709727]; ATG10 (BioGRID) [PMID 35748872]; ATG2A (BioGRID) [PMID 35748872]; ATG9A (BioGRID) [PMID 35748872]; ATMIN (BioGRID) [PMID 35748872]; ATP13A1 (BioGRID) [PMID 35748872]; ATP13A2 (BioGRID) [PMID 35748872]; ATP2A3 (BioGRID) [PMID 35748872]; ATP5PO (BioGRID) [PMID 34709727]; ATP6AP2 (IntAct/BioGRID) [PMID 26496610]; ATPAF2 (BioGRID) [PMID 34709727, 35748872]; ATXN2 (BioGRID) [PMID 29395067, 34709727]; AXIN2 (IntAct/BioGRID) [PMID 32296183]; B4GALNT4 (BioGRID) [PMID 35748872]; BABAM2 (BioGRID) [PMID 35748872]; BAHCC1 (BioGRID) [PMID 35748872]; BAHD1 (BioGRID) [PMID 35748872]; BAMBI (BioGRID) [PMID 35748872]; BANF1 (BioGRID) [PMID 34709727, 35748872].
TOP3B interacts with BANP (BioGRID) [PMID 35748872]; BAP1 (BioGRID) [PMID 35748872]; BCAM (BioGRID) [PMID 35748872]; BCAS3 (BioGRID) [PMID 35748872]; BCAS4 (BioGRID) [PMID 35748872]; BCL2L11 (BioGRID) [PMID 35748872]; BCL2L13 (BioGRID) [PMID 35748872]; BCL7A (BioGRID) [PMID 35748872]; BCL9 (BioGRID) [PMID 35748872]; BCR (BioGRID) [PMID 35748872]; BICRA (BioGRID) [PMID 35748872]; BIRC6 (BioGRID) [PMID 34709727, 35748872]; BLTP2 (BioGRID) [PMID 35748872]; BMI1 (IntAct) [PMID 34316702]; BMP4 (BioGRID) [PMID 35748872]; BMP8B (BioGRID) [PMID 35748872]; BRAT1 (BioGRID) [PMID 35748872]; BRD2 (BioGRID) [PMID 35748872]; BRD4 (BioGRID) [PMID 35748872]; BTAF1 (BioGRID) [PMID 35748872]; BTBD7 (BioGRID) [PMID 35748872]; BTN3A2 (BioGRID) [PMID 35748872]; BYSL (BioGRID) [PMID 29395067, 34709727]; C15orf39 (BioGRID) [PMID 35748872]; C19orf44 (BioGRID) [PMID 35748872].
TOP3B interacts with C19orf47 (BioGRID) [PMID 35748872]; C1QBP (BioGRID/HPRD) [PMID 11549288, 34329467]; C1orf50 (BioGRID) [PMID 35748872]; C2CD2 (BioGRID) [PMID 35748872]; C2CD2L (BioGRID) [PMID 35748872]; C2CD3 (BioGRID) [PMID 35748872]; C3orf18 (BioGRID) [PMID 35748872]; C6orf132 (BioGRID) [PMID 35748872]; C8orf58 (BioGRID) [PMID 35748872]; CABIN1 (BioGRID) [PMID 35748872]; CABLES1 (BioGRID) [PMID 35748872]; CACFD1 (BioGRID) [PMID 35748872]; CACNA1H (BioGRID) [PMID 35748872]; CAD (BioGRID) [PMID 34709727]; CALCOCO2 (BioGRID) [PMID 33545068]; CALM1 (BioGRID) [PMID 34709727]; CALM2 (BioGRID) [PMID 34709727]; CALM3 (BioGRID) [PMID 34709727]; CAMSAP1 (BioGRID) [PMID 35748872]; CANT1 (BioGRID) [PMID 35748872]; CAPRIN1 (BioGRID) [PMID 29395067]; CARD10 (BioGRID) [PMID 35748872]; CASKIN1 (BioGRID) [PMID 35748872]; CASZ1 (BioGRID) [PMID 35748872]; CBLC (BioGRID) [PMID 35748872].
TOP3B interacts with CBR1 (BioGRID) [PMID 34709727]; CBX2 (BioGRID) [PMID 35748872]; CBX5 (IntAct/BioGRID) [PMID 24981860]; CC2D1A (BioGRID) [PMID 35748872]; CCDC142 (BioGRID) [PMID 35748872]; CCDC3 (BioGRID) [PMID 35748872]; CCDC34 (BioGRID) [PMID 35748872]; CCDC71L (BioGRID) [PMID 35748872]; CCDC88C (BioGRID) [PMID 35748872]; CCND3 (BioGRID) [PMID 35748872]; CCNE1 (BioGRID) [PMID 35748872]; CCNF (BioGRID) [PMID 36114006]; CD276 (BioGRID) [PMID 35748872]; CD2BP2 (BioGRID) [PMID 35748872]; CDC14A (IntAct/BioGRID) [PMID 27880917]; CDC14B (BioGRID) [PMID 35748872]; CDC42BPA (BioGRID) [PMID 35748872]; CDC42BPB (BioGRID) [PMID 35748872]; CDK12 (BioGRID) [PMID 35748872]; CDK13 (BioGRID) [PMID 35748872]; CDK5R1 (BioGRID) [PMID 35748872]; CDK9 (BioGRID) [PMID 35748872]; CDKAL1 (BioGRID) [PMID 29395067, 34709727]; CDPF1 (BioGRID) [PMID 35748872]; CDR2L (BioGRID) [PMID 35748872].
TOP3B interacts with CEBPB (BioGRID) [PMID 35748872]; CELF1 (BioGRID) [PMID 29395067]; CELSR1 (BioGRID) [PMID 35748872]; CELSR2 (BioGRID) [PMID 35748872]; CELSR3 (BioGRID) [PMID 35748872]; CENPF (BioGRID/HPRD) [PMID 11549288]; CENPV (BioGRID) [PMID 35748872]; CEP131 (BioGRID) [PMID 35748872]; CEP170B (BioGRID) [PMID 35748872]; CEP192 (BioGRID) [PMID 35748872]; CFAP43 (BioGRID) [PMID 35748872]; CFL1 (BioGRID) [PMID 35748872]; CHCHD3 (BioGRID) [PMID 34709727]; CHCHD5 (BioGRID) [PMID 35748872]; CHD5 (BioGRID) [PMID 35748872]; CHD8 (BioGRID/HPRD) [PMID 11549288, 35748872]; CHIC2 (IntAct/BioGRID/HPRD) [PMID 16189514]; CHMP6 (BioGRID) [PMID 35748872]; CHPF (BioGRID) [PMID 35748872]; CHRM4 (BioGRID) [PMID 35748872]; CHST15 (BioGRID) [PMID 35748872]; CHSY1 (BioGRID) [PMID 35748872]; CHURC1-FNTB (BioGRID) [PMID 35748872]; CIAO1 (IntAct/BioGRID) [PMID 32296183, 33961781, 34709727]; CIAO2A (BioGRID) [PMID 23891004, 33961781].
TOP3B interacts with CIAO2B (BioGRID) [PMID 23891004, 34709727]; CIC (BioGRID) [PMID 35748872]; CIT (BioGRID) [PMID 35748872]; CLASP2 (BioGRID) [PMID 35748872]; CLCN7 (BioGRID) [PMID 35748872]; CLDN23 (BioGRID) [PMID 35748872]; CLDN3 (BioGRID) [PMID 35748872]; CLDN4 (BioGRID) [PMID 35748872]; CLDN7 (BioGRID) [PMID 35748872]; CLN3 (BioGRID) [PMID 35748872]; CLPX (BioGRID) [PMID 34709727]; CLTA (BioGRID) [PMID 34709727]; CLTCL1 (BioGRID) [PMID 35748872]; CNBP (BioGRID) [PMID 34709727]; CNOT1 (BioGRID) [PMID 34709727]; CNOT10 (BioGRID) [PMID 34709727]; CNOT11 (BioGRID) [PMID 34709727]; CNOT2 (BioGRID) [PMID 29395067]; CNOT6L (BioGRID) [PMID 29395067]; CNOT7 (BioGRID) [PMID 29395067, 34709727]; CNPPD1 (BioGRID) [PMID 35748872]; CNTROB (BioGRID) [PMID 35748872]; COBL (BioGRID) [PMID 35748872]; COL1A1 (BioGRID) [PMID 35748872]; COL4A5 (BioGRID) [PMID 35748872].
TOP3B interacts with COMTD1 (BioGRID) [PMID 35748872]; COQ4 (BioGRID) [PMID 35748872]; CORO1B (BioGRID) [PMID 35748872]; COX6A1 (BioGRID) [PMID 35748872]; CPEB4 (BioGRID) [PMID 29395067]; CPSF1 (BioGRID) [PMID 35748872]; CPTP (BioGRID) [PMID 35748872]; CPVL (BioGRID) [PMID 35748872]; CRAMP1 (BioGRID) [PMID 35748872]; CREB3 (BioGRID) [PMID 35748872]; CRKL (BioGRID) [PMID 34709727]; CRYBG2 (BioGRID) [PMID 35748872]; CSAD (BioGRID) [PMID 35748872]; CSDE1 (BioGRID) [PMID 29395067]; CSNK1A1 (BioGRID) [PMID 34709727]; CSNK1G2 (BioGRID) [PMID 35748872]; CSPG4 (BioGRID) [PMID 35748872]; CTC1 (BioGRID) [PMID 35748872]; CTDNEP1 (BioGRID) [PMID 35748872]; CTDP1 (BioGRID) [PMID 35748872]; CTDSP2 (BioGRID) [PMID 35748872]; CTIF (BioGRID) [PMID 29395067]; CTSZ (BioGRID) [PMID 35748872]; CUL2 (BioGRID) [PMID 34709727]; CUL9 (BioGRID) [PMID 35748872].
TOP3B interacts with CYB561D2 (BioGRID) [PMID 35748872]; CYB5R2 (BioGRID) [PMID 35748872]; CYREN (BioGRID) [PMID 35748872]; CYTH1 (BioGRID) [PMID 35748872]; CYTH3 (BioGRID) [PMID 35748872]; CYTH4 (BioGRID) [PMID 35748872]; D2HGDH (BioGRID) [PMID 35748872]; DAB2IP (BioGRID) [PMID 35748872]; DACT1 (BioGRID) [PMID 35748872]; DARS1 (BioGRID) [PMID 34709727]; DAZL (BioGRID) [PMID 29395067]; DCAF4 (BioGRID) [PMID 37689310]; DCTN1 (BioGRID) [PMID 35748872]; DCTN4 (BioGRID) [PMID 34709727]; DDRGK1 (BioGRID) [PMID 32807901]; DDX19B (BioGRID) [PMID 29395067]; DDX20 (BioGRID) [PMID 29395067]; DDX28 (BioGRID) [PMID 32877691]; DDX39B (BioGRID) [PMID 34709727]; DDX3X (BioGRID) [PMID 29395067, 34709727]; DDX56 (BioGRID) [PMID 35748872]; DDX6 (BioGRID) [PMID 29395067]; DEF6 (BioGRID) [PMID 35748872]; DENND1A (BioGRID) [PMID 35748872]; DENND5A (BioGRID) [PMID 35748872].
TOP3B interacts with DEPDC5 (BioGRID) [PMID 35748872]; DGCR2 (BioGRID) [PMID 35748872]; DGKQ (BioGRID) [PMID 35748872]; DHX30 (BioGRID) [PMID 32877691, 35748872]; DHX34 (BioGRID) [PMID 35748872]; DHX57 (BioGRID) [PMID 29395067]; DHX9 (BioGRID) [PMID 34329467]; DIAPH2 (BioGRID) [PMID 35748872]; DIP2A (BioGRID) [PMID 35748872]; DIP2C (BioGRID) [PMID 35748872]; DIRAS1 (BioGRID) [PMID 35748872]; DISP2 (BioGRID) [PMID 35748872]; DKC1 (BioGRID) [PMID 34709727]; DLAT (BioGRID) [PMID 34709727]; DLL1 (BioGRID) [PMID 35748872]; DLST (BioGRID) [PMID 34709727]; DLX2 (BioGRID) [PMID 35748872]; DMWD (BioGRID) [PMID 35748872]; DNA2 (BioGRID) [PMID 34709727]; DNAJA1 (BioGRID) [PMID 29395067]; DNAJA2 (BioGRID) [PMID 29395067]; DNAJC14 (BioGRID) [PMID 35748872]; DNMBP (BioGRID) [PMID 35748872]; DOC2A (BioGRID) [PMID 35748872]; DOCK3 (BioGRID) [PMID 35748872].
TOP3B interacts with DOCK6 (BioGRID) [PMID 35748872]; DOCK9 (BioGRID) [PMID 35748872]; DOK4 (BioGRID) [PMID 35748872]; DOT1L (BioGRID) [PMID 35748872]; DPH2 (BioGRID) [PMID 35748872]; DST (BioGRID) [PMID 35748872]; DTX2 (BioGRID) [PMID 35748872]; DUS1L (BioGRID) [PMID 35748872]; DUSP16 (BioGRID) [PMID 35748872]; DUSP5 (BioGRID) [PMID 35748872]; DVL1 (BioGRID) [PMID 34709727, 35748872]; DVL2 (BioGRID) [PMID 34709727]; DYNC1H1 (BioGRID) [PMID 35748872]; DYRK1A (BioGRID) [PMID 35748872]; DYSF (BioGRID) [PMID 35748872]; ECE1 (BioGRID) [PMID 35748872]; EDC4 (BioGRID) [PMID 35748872]; EDF1 (BioGRID) [PMID 34709727]; EFHD1 (BioGRID) [PMID 34709727]; EFNA2 (BioGRID) [PMID 35748872]; EHBP1L1 (BioGRID) [PMID 35748872]; EHMT1 (BioGRID) [PMID 35748872]; EIF2A (BioGRID) [PMID 34709727]; EIF2B3 (BioGRID) [PMID 35748872]; EIF4A1 (BioGRID) [PMID 29395067].
TOP3B interacts with EIF4A2 (BioGRID) [PMID 29395067]; EIF4ENIF1 (BioGRID) [PMID 29395067, 35748872]; EIF4G1 (BioGRID) [PMID 35748872]; EIF6 (BioGRID) [PMID 35748872]; ELAC2 (BioGRID) [PMID 35748872]; ELAVL1 (BioGRID) [PMID 29395067]; ELL (BioGRID) [PMID 35748872]; ELP6 (BioGRID) [PMID 35748872]; EMID1 (BioGRID) [PMID 35748872]; EML2 (BioGRID) [PMID 35748872]; EML3 (BioGRID) [PMID 35748872]; ENDOG (BioGRID) [PMID 35748872]; ENGASE (BioGRID) [PMID 35748872]; ENTPD2 (BioGRID) [PMID 35748872]; ENTREP3 (BioGRID) [PMID 35748872]; EP300 (BioGRID) [PMID 35748872]; EP400 (BioGRID) [PMID 35748872]; EPHB4 (BioGRID) [PMID 35748872]; EPN3 (BioGRID) [PMID 35748872]; EPOP (BioGRID) [PMID 35748872]; EPPK1 (BioGRID) [PMID 34709727, 35748872]; EPRS1 (BioGRID) [PMID 34709727]; EPS15L1 (BioGRID) [PMID 35748872]; ERBB2 (BioGRID) [PMID 35748872]; ERCC2 (BioGRID) [PMID 35748872].
TOP3B interacts with ERLIN2 (BioGRID) [PMID 34709727]; ESPL1 (BioGRID) [PMID 35748872]; ESRP2 (BioGRID) [PMID 35748872]; ESYT1 (BioGRID) [PMID 35748872]; ETFA (BioGRID) [PMID 34709727]; EVI5L (BioGRID) [PMID 35748872]; EXOC4 (BioGRID) [PMID 34709727]; EXOSC6 (BioGRID) [PMID 35748872]; EXOSC8 (BioGRID) [PMID 35748872]; EXTL3 (BioGRID) [PMID 35748872]; FAAP100 (BioGRID) [PMID 35748872]; FAM110A (BioGRID) [PMID 35748872]; FAM120A (BioGRID) [PMID 29395067, 34709727]; FAM120C (BioGRID) [PMID 29395067]; FAM193B (BioGRID) [PMID 35748872]; FAM20C (BioGRID) [PMID 35748872]; FAM83F (BioGRID) [PMID 35748872]; FAM83H (BioGRID) [PMID 35748872]; FAM89A (BioGRID) [PMID 35748872]; FANCA (BioGRID) [PMID 35748872]; FANCI (BioGRID) [PMID 35748872]; FASN (BioGRID) [PMID 35748872]; FASTK (IntAct/BioGRID) [PMID 32296183]; FAT1 (BioGRID) [PMID 35748872]; FBL (BioGRID) [PMID 34079125].
TOP3B interacts with FBLN5 (BioGRID/HPRD) [PMID 11549288]; FBRS (BioGRID) [PMID 35748872]; FBRSL1 (BioGRID) [PMID 35748872]; FBXL12 (BioGRID) [PMID 35748872]; FBXL14 (BioGRID) [PMID 35748872]; FBXL19 (BioGRID) [PMID 35748872]; FBXO46 (BioGRID) [PMID 35748872]; FEM1A (BioGRID) [PMID 35748872]; FGFR1 (BioGRID) [PMID 35748872]; FGFR2 (BioGRID) [PMID 35748872]; FGFRL1 (BioGRID) [PMID 35748872]; FHIP1B (BioGRID) [PMID 35748872]; FKBP3 (BioGRID) [PMID 34709727]; FLCN (BioGRID) [PMID 35748872]; FLII (BioGRID) [PMID 35748872]; FLNA (BioGRID) [PMID 35748872]; FLNC (BioGRID) [PMID 35748872]; FMR1 (BioGRID) [PMID 29395067, 34709727]; FNTB (BioGRID) [PMID 35748872]; FOCAD (BioGRID) [PMID 35748872]; FOSL2 (BioGRID) [PMID 35748872]; FOXK1 (BioGRID) [PMID 35748872]; FOXK2 (BioGRID) [PMID 35748872]; FOXL1 (BioGRID) [PMID 25609649]; FOXO3 (BioGRID) [PMID 35748872].
TOP3B interacts with FRAS1 (BioGRID) [PMID 35748872]; FRMD8 (BioGRID) [PMID 35748872]; FRYL (BioGRID) [PMID 35748872]; FUBP3 (BioGRID) [PMID 29395067, 34709727]; FURIN (BioGRID) [PMID 35748872]; FUT1 (BioGRID) [PMID 35748872]; FXR1 (BioGRID) [PMID 24778252, 29395067, 34709727]; FXR2 (BioGRID) [PMID 29395067, 34709727]; FYCO1 (BioGRID) [PMID 35748872]; FZD1 (BioGRID) [PMID 35748872]; FZD7 (BioGRID) [PMID 35748872]; FZR1 (BioGRID) [PMID 35748872]; G3BP1 (BioGRID) [PMID 29395067, 34709727]; G3BP2 (BioGRID) [PMID 34709727]; GADD45A (BioGRID) [PMID 35748872]; GADD45B (BioGRID) [PMID 35748872]; GAGE2D (BioGRID) [PMID 33961781]; GAGE8 (BioGRID) [PMID 33961781]; GAREM1 (BioGRID) [PMID 35748872]; GAREM2 (BioGRID) [PMID 35748872]; GAS2L1 (BioGRID) [PMID 35748872]; GATA2 (BioGRID) [PMID 35748872]; GBA1 (IntAct/BioGRID) [PMID 26496610]; GBA2 (BioGRID) [PMID 35748872]; GBF1 (BioGRID) [PMID 35748872].
TOP3B interacts with GBX2 (BioGRID) [PMID 35748872]; GCN1 (BioGRID) [PMID 35748872]; GDPD5 (BioGRID) [PMID 35748872]; GEMIN5 (BioGRID) [PMID 35748872]; GET4 (BioGRID) [PMID 35748872]; GGA1 (BioGRID) [PMID 35748872]; GGA3 (BioGRID) [PMID 35748872]; GGT7 (BioGRID) [PMID 35748872]; GKAP1 (BioGRID) [PMID 34709727]; GLI1 (BioGRID) [PMID 35748872]; GLRX3 (BioGRID) [PMID 34709727]; GNA12 (BioGRID) [PMID 35748872]; GNAI1 (BioGRID) [PMID 34709727]; GNAI2 (BioGRID) [PMID 34709727]; GNAI3 (BioGRID) [PMID 34709727]; GNAS (BioGRID) [PMID 34709727]; GNAZ (BioGRID) [PMID 35748872]; GNG12 (BioGRID) [PMID 34709727]; GORASP2 (BioGRID) [PMID 34709727]; GPAT4 (BioGRID) [PMID 35748872]; GPC2 (BioGRID) [PMID 35748872]; GPC4 (BioGRID) [PMID 34709727]; GPI (BioGRID) [PMID 34709727]; GPRASP3 (IntAct/BioGRID) [PMID 32296183]; GRAMD2A (BioGRID) [PMID 35748872].
TOP3B interacts with GRB10 (BioGRID) [PMID 35748872]; GRID1 (BioGRID) [PMID 35748872]; GRIN2D (BioGRID) [PMID 35748872]; GRK5 (BioGRID) [PMID 35748872]; GRK6 (BioGRID) [PMID 35748872]; GRN (BioGRID/HPRD) [PMID 11549288]; GRSF1 (BioGRID) [PMID 29395067, 32877691]; GRTP1 (BioGRID) [PMID 35748872]; GRWD1 (BioGRID) [PMID 34709727]; GTF2I (BioGRID) [PMID 34709727]; GTF2IRD1 (BioGRID) [PMID 35748872]; GTPBP1 (BioGRID) [PMID 29395067]; GTPBP6 (BioGRID) [PMID 35748872]; GTSE1 (BioGRID) [PMID 35748872]; H2AC21 (IntAct/BioGRID) [PMID 24981860]; H2BC11 (IntAct/BioGRID) [PMID 24981860]; H2BC5 (IntAct/BioGRID) [PMID 24981860]; H3-3A (IntAct/BioGRID) [PMID 24981860]; H3-3B (IntAct/BioGRID) [PMID 24981860]; H3C1 (IntAct/BioGRID) [PMID 24981860]; H3C10 (IntAct/BioGRID) [PMID 24981860]; H3C11 (IntAct/BioGRID) [PMID 24981860]; H3C12 (IntAct/BioGRID) [PMID 24981860]; H3C2 (IntAct/BioGRID) [PMID 24981860]; H3C3 (IntAct/BioGRID) [PMID 24981860].
TOP3B interacts with H3C4 (IntAct/BioGRID) [PMID 24981860]; H3C6 (IntAct/BioGRID) [PMID 24981860]; H3C7 (IntAct/BioGRID) [PMID 24981860]; H3C8 (IntAct/BioGRID) [PMID 24981860]; HADHA (BioGRID) [PMID 34709727]; HADHB (BioGRID) [PMID 34709727]; HAS3 (BioGRID) [PMID 35748872]; HAUS4 (BioGRID) [PMID 34709727, 35748872]; HBD (BioGRID) [PMID 34709727]; HCFC1 (BioGRID) [PMID 35748872]; HDAC7 (BioGRID) [PMID 35748872]; HDDC3 (BioGRID) [PMID 35748872]; HDLBP (BioGRID) [PMID 29395067, 34709727]; HECTD1 (BioGRID) [PMID 35748872]; HECTD4 (BioGRID) [PMID 35748872]; HEG1 (BioGRID) [PMID 35748872]; HELZ (BioGRID) [PMID 29395067, 34709727]; HELZ2 (BioGRID) [PMID 35748872]; HERC1 (BioGRID) [PMID 35748872]; HERC2 (BioGRID) [PMID 35748872]; HES2 (BioGRID) [PMID 35748872]; HES6 (BioGRID) [PMID 35748872]; HEXA (BioGRID) [PMID 35748872]; HEYL (BioGRID) [PMID 35748872]; HIP1 (BioGRID) [PMID 35748872].
TOP3B interacts with HIP1R (BioGRID) [PMID 35748872]; HIRA (BioGRID) [PMID 35748872]; HIVEP2 (BioGRID) [PMID 35748872]; HIVEP3 (BioGRID) [PMID 35748872]; HMGN1 (IntAct/BioGRID) [PMID 24981860]; HMGN2 (IntAct/BioGRID) [PMID 24981860]; HMGN4 (IntAct/BioGRID) [PMID 24981860]; HMGXB3 (BioGRID) [PMID 35748872]; HNRNPA0 (BioGRID) [PMID 34709727]; HNRNPA3 (BioGRID) [PMID 34709727]; HNRNPM (BioGRID) [PMID 34709727]; HNRNPU (BioGRID) [PMID 34329467]; HOXB13 (BioGRID) [PMID 35748872]; HOXB4 (BioGRID) [PMID 35748872]; HPS6 (BioGRID) [PMID 35748872]; HR (BioGRID) [PMID 35748872]; HSD17B12 (BioGRID) [PMID 34709727]; HSP90B1 (BioGRID) [PMID 34709727]; HSPA5 (BioGRID) [PMID 34329467]; HSPG2 (BioGRID) [PMID 35748872]; HTT (BioGRID) [PMID 35748872]; HUWE1 (BioGRID) [PMID 35748872]; HYOU1 (BioGRID) [PMID 34709727]; IARS1 (BioGRID) [PMID 34709727]; IBTK (BioGRID) [PMID 29395067, 34709727].
TOP3B interacts with ICE1 (BioGRID) [PMID 35748872]; IDUA (BioGRID) [PMID 35748872]; IER5L (BioGRID) [PMID 35748872]; IFNLR1 (BioGRID) [PMID 35748872]; IFRD2 (BioGRID) [PMID 35748872]; IGF1R (BioGRID) [PMID 35748872]; IGF2BP1 (BioGRID) [PMID 29395067]; IGF2BP2 (BioGRID) [PMID 29395067, 34709727]; IGF2R (BioGRID) [PMID 35748872]; IGSF3 (BioGRID) [PMID 35748872]; IL17RD (BioGRID) [PMID 35748872]; IL17RE (BioGRID) [PMID 35748872]; IL4R (BioGRID) [PMID 35748872]; IMMT (BioGRID) [PMID 34709727]; IMPDH1 (BioGRID) [PMID 35748872]; INF2 (BioGRID) [PMID 35748872]; INO80 (BioGRID) [PMID 35748872]; INPP5E (BioGRID) [PMID 35748872]; INPPL1 (BioGRID) [PMID 35748872]; INTS1 (BioGRID) [PMID 35748872]; INTS11 (BioGRID) [PMID 35748872]; INTS5 (BioGRID) [PMID 35748872]; IPO4 (BioGRID) [PMID 34709727]; IPO5 (BioGRID) [PMID 34709727]; IPP (BioGRID) [PMID 35748872].
TOP3B interacts with IQCE (BioGRID) [PMID 35748872]; IQGAP1 (BioGRID) [PMID 34329467, 34709727]; IQGAP3 (BioGRID) [PMID 35748872]; IRAK1 (BioGRID) [PMID 35748872]; IREB2 (BioGRID) [PMID 34709727]; IRF5 (BioGRID) [PMID 35748872]; IRS1 (BioGRID) [PMID 35748872]; IRS2 (BioGRID) [PMID 35748872]; ITGA3 (BioGRID) [PMID 35748872]; ITGA5 (BioGRID) [PMID 35748872]; ITGB4 (BioGRID) [PMID 35748872]; ITGB5 (BioGRID) [PMID 35748872]; ITPR2 (BioGRID) [PMID 35748872]; ITPR3 (BioGRID) [PMID 35748872]; ITPRIPL2 (BioGRID) [PMID 35748872]; JADE1 (BioGRID) [PMID 35748872]; JAG2 (BioGRID) [PMID 35748872]; JAK2 (BioGRID) [PMID 35748872]; JAK3 (BioGRID) [PMID 35748872]; JMJD7 (BioGRID) [PMID 35748872]; JMJD7-PLA2G4B (BioGRID) [PMID 35748872]; JOSD1 (BioGRID) [PMID 35748872]; JUN (BioGRID) [PMID 35748872]; JUNB (BioGRID) [PMID 35748872]; JUND (BioGRID) [PMID 35748872].
TOP3B interacts with KALRN (BioGRID) [PMID 35748872]; KANK2 (IntAct/BioGRID) [PMID 32296183]; KANK3 (BioGRID) [PMID 35748872]; KANSL1 (BioGRID) [PMID 35748872]; KANSL3 (BioGRID) [PMID 35748872]; KARS1 (BioGRID) [PMID 34709727]; KAT2A (BioGRID) [PMID 35748872]; KAT6A (BioGRID) [PMID 35748872]; KAZALD1 (BioGRID) [PMID 35748872]; KBTBD11 (BioGRID) [PMID 35748872]; KCMF1 (BioGRID) [PMID 34709727]; KCNG1 (BioGRID) [PMID 35748872]; KCNH2 (BioGRID) [PMID 35748872]; KCNH3 (BioGRID) [PMID 35748872]; KCNJ11 (BioGRID) [PMID 35748872]; KCNK5 (BioGRID) [PMID 35748872]; KCNQ2 (BioGRID) [PMID 35748872]; KCTD12 (BioGRID) [PMID 35748872]; KCTD15 (BioGRID) [PMID 35748872]; KDM3B (BioGRID) [PMID 35748872]; KDM4A (BioGRID) [PMID 33961781]; KDM6B (BioGRID) [PMID 35748872]; KHNYN (BioGRID) [PMID 35748872]; KIAA0319L (BioGRID) [PMID 35748872]; KIAA0513 (BioGRID) [PMID 35748872].
TOP3B interacts with KIAA0930 (BioGRID) [PMID 35748872]; KIAA2013 (BioGRID) [PMID 35748872]; KIF14 (BioGRID) [PMID 34709727]; KIF1B (BioGRID) [PMID 29395067]; KIF23 (BioGRID) [PMID 34709727]; KIF26A (BioGRID) [PMID 35748872]; KIFC2 (BioGRID) [PMID 35748872]; KIFC3 (BioGRID) [PMID 35748872]; KLF10 (BioGRID) [PMID 35748872]; KLF4 (BioGRID) [PMID 35748872]; KLHL14 (BioGRID) [PMID 33961781]; KLHL17 (BioGRID) [PMID 35748872]; KLHL21 (BioGRID) [PMID 35748872]; KLHL25 (BioGRID) [PMID 35748872]; KLHL36 (BioGRID) [PMID 35748872]; KMT2B (BioGRID) [PMID 35748872]; KMT2C (BioGRID) [PMID 35748872]; KMT2D (BioGRID) [PMID 35748872]; KMT5C (BioGRID) [PMID 35748872]; KRTAP4-12 (IntAct/BioGRID/HPRD) [PMID 16189514, 31515488]; KSR2 (BioGRID) [PMID 35748872]; KTI12 (BioGRID) [PMID 35748872]; KTN1 (BioGRID) [PMID 34709727]; L1CAM (BioGRID) [PMID 35748872]; LAD1 (BioGRID) [PMID 35748872].
TOP3B interacts with LAMA5 (BioGRID) [PMID 35748872]; LAMB2 (BioGRID) [PMID 35748872]; LAMB3 (BioGRID) [PMID 35748872]; LAMC3 (BioGRID) [PMID 35748872]; LANCL1 (BioGRID) [PMID 34709727]; LARP4 (BioGRID) [PMID 29395067, 34709727]; LARP4B (BioGRID) [PMID 29395067, 34709727]; LARS1 (BioGRID) [PMID 34709727]; LARS2 (BioGRID) [PMID 35748872]; LAT2 (BioGRID) [PMID 35748872]; LATS2 (BioGRID) [PMID 35748872]; LDLR (BioGRID) [PMID 35748872]; LHPP (BioGRID) [PMID 35748872]; LIG3 (BioGRID) [PMID 34709727]; LIMA1 (BioGRID) [PMID 34709727]; LIME1 (BioGRID) [PMID 35748872]; LINC02910 (BioGRID) [PMID 33961781]; LLGL2 (BioGRID) [PMID 35748872]; LMAN2L (BioGRID) [PMID 35748872]; LMNB2 (BioGRID) [PMID 34709727, 35748872]; LMTK2 (BioGRID) [PMID 35748872]; LMX1B (BioGRID) [PMID 35748872]; LONP1 (BioGRID) [PMID 34709727]; LONRF1 (BioGRID) [PMID 35748872]; LPAR5 (BioGRID) [PMID 35748872].
TOP3B interacts with LPIN3 (BioGRID) [PMID 35748872]; LRBA (BioGRID) [PMID 35748872]; LRFN1 (BioGRID) [PMID 35748872]; LRP3 (BioGRID) [PMID 35748872]; LRP4 (BioGRID) [PMID 35748872]; LRP5 (BioGRID) [PMID 35748872]; LRRC14 (BioGRID) [PMID 35748872]; LRRC24 (BioGRID) [PMID 35748872]; LRRC31 (BioGRID) [PMID 33005030]; LRRC56 (BioGRID) [PMID 35748872]; LRRC8E (BioGRID) [PMID 35748872]; LRRK1 (BioGRID) [PMID 35748872]; LRWD1 (BioGRID) [PMID 35748872]; LSM1 (BioGRID) [PMID 34709727]; LSM10 (BioGRID) [PMID 35748872]; LSM12 (BioGRID) [PMID 29395067]; LSM14A (BioGRID) [PMID 29395067]; LSM14B (BioGRID) [PMID 34709727]; LSM4 (BioGRID) [PMID 29395067]; LTBP3 (BioGRID) [PMID 35748872]; LTBP4 (BioGRID) [PMID 35748872]; LTK (BioGRID) [PMID 35748872]; LYAR (IntAct/BioGRID) [PMID 24981860]; LYN (BioGRID) [PMID 34709727]; LYST (BioGRID) [PMID 35748872].
TOP3B interacts with LZTR1 (BioGRID) [PMID 35748872]; MACROH2A1 (IntAct/BioGRID) [PMID 24981860]; MAD1L1 (BioGRID) [PMID 35748872]; MADD (BioGRID) [PMID 35748872]; MAEA (BioGRID) [PMID 35748872]; MAFF (BioGRID) [PMID 35748872]; MAML1 (BioGRID) [PMID 35748872]; MAN2A2 (BioGRID) [PMID 35748872]; MAN2B1 (BioGRID) [PMID 35748872]; MAP1S (BioGRID) [PMID 35748872]; MAP3K11 (BioGRID) [PMID 35748872]; MAP3K5 (BioGRID) [PMID 35748872]; MAPK8IP3 (BioGRID) [PMID 35748872]; MAPKAPK2 (BioGRID) [PMID 35748872]; MAPKAPK5 (BioGRID) [PMID 35748872]; MAPKBP1 (BioGRID) [PMID 35748872]; MARK4 (BioGRID) [PMID 35748872]; MARVELD1 (BioGRID) [PMID 35748872]; MARVELD3 (BioGRID) [PMID 35748872]; MAST2 (BioGRID) [PMID 35748872]; MBD3 (BioGRID) [PMID 35748872]; MBD5 (BioGRID) [PMID 35748872]; MBD6 (BioGRID) [PMID 35748872]; MCF2L (BioGRID) [PMID 35748872]; MCM3AP (BioGRID) [PMID 35748872].
TOP3B interacts with MCM5 (BioGRID) [PMID 35748872]; MCRIP2 (BioGRID) [PMID 34709727]; MDC1 (BioGRID) [PMID 34709727]; MDFI (BioGRID) [PMID 35748872]; MDN1 (BioGRID) [PMID 35748872]; MED12 (BioGRID) [PMID 35748872]; MED13 (BioGRID) [PMID 35748872]; MED13L (BioGRID) [PMID 35748872]; MED14 (BioGRID) [PMID 35748872]; MEGF6 (BioGRID) [PMID 35748872]; MEGF8 (BioGRID) [PMID 35748872]; METTL27 (BioGRID) [PMID 35748872]; MEX3B (BioGRID) [PMID 29395067]; MEX3D (BioGRID) [PMID 35748872]; MFHAS1 (BioGRID) [PMID 35748872]; MFN2 (BioGRID) [PMID 35748872]; MFSD12 (BioGRID) [PMID 35748872]; MFSD5 (BioGRID) [PMID 35748872]; MGAT1 (BioGRID) [PMID 35748872]; MGAT4B (BioGRID) [PMID 35748872]; MIB1 (BioGRID) [PMID 24239288, 31462741]; MIB2 (BioGRID) [PMID 35748872]; MICAL3 (BioGRID) [PMID 35748872]; MICALL1 (BioGRID) [PMID 35748872]; MICOS10-NBL1 (BioGRID) [PMID 35748872].